Organism: Mus musculus
Source: MSigDB 2026.2.Mm, GO biological process

Members (26):
Ajuba Cit Dlg5 Limd1 Map2k3 Mapk14 Mark3 Mob4 Ppp2ca Ppp2r1a Sav1 Shank2 Sike1 Sirt1 Slmap Src Strip1 Strip2 Strn3 Strn4 Vcp Vgll4 Wtip Wwc1 Wwc2
Yap1

Set: GOBP_NEGATIVE_REGULATION_OF_HIPPO_SIGNALING
negative regulation of hippo signaling
Exact source: GO:0035331
